Organism: Homo sapiens
Source: Harmonizome dataset HMDB Metabolites of Enzymes
Set type: metabolite
Association: protein-metabolite associations by manual literature curation
Measurement: association by literature curation

Genes (34):
- APOA1 (apolipoprotein A1)
- APOA4 (apolipoprotein A4)
- APOA5 (apolipoprotein A5)
- APOB (apolipoprotein B)
- APOC3 (apolipoprotein C3)
- APOE (apolipoprotein E)
- CD36 (CD36 molecule (CD36 blood group))
- CEL (carboxyl ester lipase)
- CES1 (carboxylesterase 1)
- CETP (cholesteryl ester transfer protein)
- CPT1A (carnitine palmitoyltransferase 1A)
- CPT1B (carnitine palmitoyltransferase 1B)
- CPT2 (carnitine palmitoyltransferase 2)
- DGAT1 (diacylglycerol O-acyltransferase 1)
- DGAT2 (diacylglycerol O-acyltransferase 2)
- LIPA (lipase A, lysosomal acid type)
- LIPC (lipase C, hepatic type)
- LIPE (lipase E, hormone sensitive type)
- LIPF (lipase F, gastric type)
- LIPG (lipase G, endothelial type)
- LPL (lipoprotein lipase)
- MGLL (monoglyceride lipase)
- MOGAT1 (monoacylglycerol O-acyltransferase 1)
- MOGAT2 (monoacylglycerol O-acyltransferase 2)
- MOGAT3 (monoacylglycerol O-acyltransferase 3)
- MTTP (microsomal triglyceride transfer protein)
- P4HB (prolyl 4-hydroxylase subunit beta)
- PLB1 (phospholipase B1)
- PNLIP (pancreatic lipase)
- PNLIPRP1 (pancreatic lipase related protein 1)
- PNLIPRP2 (pancreatic lipase related protein 2 (gene/pseudogene))
- PNPLA3 (patatin like domain 3, 1-acylglycerol-3-phosphate O-acyltransferase)
- PNPLA4 (patatin like domain 4, phospholipase and triacylglycerol lipase)
- SLC27A1 (solute carrier family 27 member 1)

Gene list: TG(18:2(9Z,12Z)/24:0/18:3(9Z,12Z,15Z))
Link: http://www.hmdb.ca/metabolites/HMDB52494
